spermatogenic failure 40
Homo sapiens, GenCC gene-disease validity submissions

Identifier: MONDO:0032859

Genes (1):
- CFAP65 (cilia and flagella associated protein 65): limited (autosomal recessive, Ambry Genetics)
